Organism: Homo sapiens
Source: Enrichr library CellMarker Augmented 2021
Set type: marker genes of a cell type
Resource: http://biocc.hrbmu.edu.cn/CellMarker/

Genes (91):
GAB3, SLFN14, SPN, ANK1, SLC4A1, RHD, HEMGN, OR51AB1P, TSPO2, SPTB, NFE2, ABCC13, WHAMMP3, USP15, TAL1, AHSP, GYPE, HBA2, SPTA1, LY6G6F, KLF1, CR1L, KEL, CTCFL, BTK,
GFI1B, DEFA3, ANKLE1, HBA1, GYPA, TRAPPC3L, TUBB1, CEACAM8, HBD, TREML2, AKAP19, CA1, TCEANC, MFSD2B, RHCE, SCLT1, PPBP, PRKCB, EPB42, ARHGAP15, ANKRD36BP2, DEFA1, PADI4, GATA1, KCTD9P1,
ALAS2, TRIM58, HBQ1, KLRD1, MPP1, HBM, DEFA4, DENND4A, ITGA2B, PF4, HBBP1, RGS18, SLC25A37, BEND2, OR2W3, HBG1, PIK3CG, FCGR2A, MS4A3, IFIT1B, PAGE2B, CR1, LY6G6E, JAK2, GRAP2,
TPH2, MYL4, RHAG, GP6, TRIM10, GYPB, OR52A5, C11orf21, CLEC1B, GCSAML, GP9, LYL1, CD46P1, HBZ, HBG2, HBB

Gene list: Erythroblast:Fetal Liver
